microRNA set: GIMAP7
Species: Homo sapiens
Database: miEAA, miRTarBase mature

microRNAs (6):
- hsa-miR-6867-5p
- hsa-miR-1277-5p
- hsa-miR-190a-3p
- hsa-miR-223-5p
- hsa-miR-5011-5p
- hsa-miR-513b-5p
